Gene-disease associations from all sources, text mining included, DisGeNET
Organism: Homo sapiens

PONTOCEREBELLAR HYPOPLASIA, TYPE 2F: TSEN15
PONTOCEREBELLAR HYPOPLASIA, TYPE 9: AMPD2, COL11A1
PORENCEPHALY 2: COL4A2
PORENCEPHALY, FAMILIAL: COL4A1, COL4A2
POROKERATOSIS 7, MULTIPLE TYPES: MVD
POROKERATOSIS 8, DISSEMINATED SUPERFICIAL ACTINIC TYPE: SLC17A9
POROKERATOSIS 9, MULTIPLE TYPES: FDPS, RUSC1-AS1
POROKERATOSIS, DISSEMINATED SUPERFICIAL ACTINIC, 1: MVK, CMKLR1, WSCD2
PORPHYRIA CUTANEA TARDA, SUSCEPTIBILITY TO: HFE
PORPHYRIA VARIEGATA, SUSCEPTIBILITY TO: HFE
PORPHYRIA, ACUTE HEPATIC, DIGENIC: ALAD
PORTAL HYPERTENSION, NONCIRRHOTIC: DGUOK, NDUFS4
POSTAXIAL POLYDACTYLY, TYPE A1/B: GLI3
POSTAXIAL POLYDACTYLY, TYPE B: GLI3, CCND2, FAM92A
POSTERIOR COLUMN ATAXIA WITH RETINITIS PIGMENTOSA: FLVCR1
PRB3S(CYS): PRB3
PRECOCIOUS PUBERTY, CENTRAL, 1: KISS1R
PRECOCIOUS PUBERTY, CENTRAL, 2: MKRN3
PREECLAMPSIA/ECLAMPSIA 5: CORIN
PREGNANCY LOSS, RECURRENT, SUSCEPTIBILITY TO, 1: F5
PREGNANCY LOSS, RECURRENT, SUSCEPTIBILITY TO, 2: F2
PREGNANCY LOSS, RECURRENT, SUSCEPTIBILITY TO, 3: ANXA5
PREIMPLANTATION EMBRYONIC LETHALITY 1: TLE6
PREIMPLANTATION EMBRYONIC LETHALITY 2: PADI6
PREMATURE OVARIAN FAILURE 10: MCM8, ACE
PREMATURE OVARIAN FAILURE 11: ERCC6
PREMATURE OVARIAN FAILURE 12: SYCE1, CYP2E1
PREMATURE OVARIAN FAILURE 13: MSH5
PREMATURE OVARIAN FAILURE 14: GDF9
PREMATURE OVARIAN FAILURE 15: FANCM
PREMATURE OVARIAN FAILURE 3 (disorder): FOXL2
PREMATURE OVARIAN FAILURE 7 (disorder): NR5A1
PREMATURE OVARIAN FAILURE 8: STAG3, CASTOR3
PREMATURE OVARIAN FAILURE 9: HFM1
PRESENILE AND SENILE DEMENTIA: IL1B
PRIMARY ALDOSTERONISM, SEIZURES, AND NEUROLOGIC ABNORMALITIES: CACNA1D
PRIMARY LACTIC ACIDOSIS: DLD
PRKAR1B-related neurodegenerative dementia with intermediate filaments: PRKAR1B
PROGRESSIVE ENCEPHALOMYELITIS WITH RIGIDITY: GAD2, GLRA1, NOS2, NR4A2, ISYNA1
PROGRESSIVE EXTERNAL OPHTHALMOPLEGIA WITH MITOCHONDRIAL DNA DELETIONS, AUTOSOMAL DOMINANT, 6: DNA2
